Organism: Macaca mulatta
Source: Gene Ontology annotations
Aspect: biological process
Evidence codes: IEA electronic annotation

Genes annotated directly: involved in, IEA (4):
- ALOX5 (arachidonate 5-lipoxygenase)
- CD209 (CD209 molecule)
- EPS8 (EGFR pathway substrate 8, signaling adaptor)
- ICAM2 (intercellular adhesion molecule 2)

Further genes annotated to more specific terms (7):
CXCR1, CCL21, CCR7, CXCR2, CCL19, TRPM4, GPR183

GO term: dendritic cell migration
The movement of a dendritic cell within or between different tissues and organs of the body.
Identifier: GO:0036336
Parent terms: is a mononuclear cell migration
Child terms with annotated genes: dendritic cell chemotaxis (7)
